Disease: prostate disease
Species: Homo sapiens
Database: Alliance of Genome Resources disease annotations
Description: Pathological processes involving the PROSTATE or its component tissues.
Identifier: DOID:47
Synonyms: prostatic disease; prostatic diseases
Parent terms: is a male reproductive system disease
Child terms with annotated genes: prostatic hypertrophy (27); prostate calculus (1); prostatitis (15); Prostatic Neoplasms (393)
Further genes annotated only to more specific terms: 380
Evidence codes: IAGP association of genotype and phenotype; IDA direct assay; IEA electronic annotation; IEP expression pattern; IMP mutant phenotype

Associated genes (43):
- ACP3 (acid phosphatase 3): implicated, IDA PMID:15240830
- ACVR2A (activin A receptor type 2A): implicated, IAGP PMID:16337854
- AMACR (alpha-methylacyl-CoA racemase): marker, IEP PMID:20003233
- APEX1 (apurinic/apyrimidinic endodeoxyribonuclease 1): marker, IEP PMID:11309329 | implicated, IAGP PMID:16406883
- AREG (amphiregulin): marker, IEP PMID:14716741
- ATM (ATM serine/threonine kinase): marker, IEP PMID:14983937
- AURKA (aurora kinase A): marker, IEP PMID:15754349; IEP PMID:16707419
- AURKB (aurora kinase B): marker, IEP PMID:16707419
- BSG (basigin (Ok blood group)): implicated, IMP PMID:16627983
- BTG2 (BTG anti-proliferation factor 2): marker, IEP PMID:11470758
- CARM1 (coactivator associated arginine methyltransferase 1): marker, IEP PMID:15221992
- CDK1 (cyclin dependent kinase 1): implicated, IDA PMID:17460776
- CDKN1B (cyclin dependent kinase inhibitor 1B): marker, IEP PMID:18415709
- CSF1R (colony stimulating factor 1 receptor): marker, IEP PMID:12381783
- ESR2 (estrogen receptor 2): marker, IEP PMID:17908481
- FGF6 (fibroblast growth factor 6): marker, IEP PMID:10945637
- FGF8 (fibroblast growth factor 8): marker, IEP PMID:10343609; IEP PMID:12778074; IEP PMID:11406643
- FLT1 (fms related receptor tyrosine kinase 1): marker, IEP PMID:10475375 | implicated, IAGP PMID:12824880
- FZD4 (frizzled class receptor 4): marker, IEP PMID:18068632
- HDAC1 (histone deacetylase 1): marker, IEP PMID:15042618; IEP PMID:18212746
- IGF1 (insulin like growth factor 1): marker via orthology, IEA based on Igf1 (Rno)
- INSR (insulin receptor): marker, IEP PMID:18042933
- JUN (Jun proto-oncogene, AP-1 transcription factor subunit): marker, IEP PMID:17634427 | implicated, IDA PMID:17634427
- KAT5 (lysine acetyltransferase 5): marker, IEP PMID:23056207
- MAD1L1 (mitotic arrest deficient 1 like 1): implicated, IAGP PMID:11423979
- MANF (mesencephalic astrocyte derived neurotrophic factor): implicated, IAGP PMID:8971156
- MAP2K4 (mitogen-activated protein kinase kinase 4): marker, IEP PMID:11306453; IEP PMID:17577251
- MAP2K6 (mitogen-activated protein kinase kinase 6): marker, IEP PMID:17577251
- MAP2K7 (mitogen-activated protein kinase kinase 7): marker, IEP PMID:17577251
- PHB1 (prohibitin 1): marker, IEP PMID:18384941
- PRSS2 (serine protease 2): marker, IEP PMID:8621252
- PRSS8 (serine protease 8): marker, IEP PMID:12518323; IEP PMID:11173941
- PTGS2 (prostaglandin-endoperoxide synthase 2): implicated, IDA PMID:18242387 | marker, IEP PMID:18468781
- RELA (RELA proto-oncogene, NF-kB subunit): marker, IEP PMID:16278667
- RXRA (retinoid X receptor alpha): marker via orthology, IEA based on Rxra (Rno)
- SERPINF1 (serpin family F member 1): implicated, IMP PMID:20360944
- SLC30A4 (solute carrier family 30 member 4): marker, IEP PMID:12955079
- SMAD4 (SMAD family member 4): marker, IEP PMID:15042598
- SOD2 (superoxide dismutase 2): implicated, IDA PMID:15512801
- ST14 (ST14 transmembrane serine protease matriptase): marker, IEP PMID:18813126
- TIMP4 (TIMP metallopeptidase inhibitor 4): marker, IEP PMID:16940965
- TP63 (tumor protein p63): marker, IEP PMID:17189982
- WNT11 (Wnt family member 11): marker, IEP PMID:15520198

Shown not to apply (2):
- MAP2K6 : not implicated, IDA PMID:16322247
- MAP3K7 (mitogen-activated protein kinase kinase kinase 7)
